Organism: Mus musculus
Source: miEAA, miRTarBase mature

microRNAs (7):
mmu-miR-15a-5p mmu-miR-692 mmu-miR-664-3p mmu-miR-3067-5p mmu-miR-324-3p mmu-miR-694 mmu-miR-758-3p

microRNA set: Cdc27
